GO term: carbohydrate derivative binding
Species: Candida parapsilosis CDC317
Database: Gene Ontology annotations
Description: Binding to a carbohydrate derivative.
Identifier: GO:0097367
Parent terms: is a binding
Child terms with annotated genes: nucleoside binding (4); chitin binding (1); ribonucleotide binding (486); fructose-6-phosphate binding (1)
Aspect: molecular function
Further genes annotated only to more specific terms: 490
Evidence codes: IEA electronic annotation

Genes annotated directly (3):
- PGI1 (glucose-6-phosphate isomerase): enables, IEA
- CPAR2_500280 (uncharacterized protein): enables, IEA
- GFA1 (glutamine--fructose-6-phosphate transaminase (isomerizing)): enables, IEA
